# oocyte nucleus

Organism: Drosophila melanogaster
Source: FlyBase phenotype annotations (phenotypic class, or the anatomical structure affected)

Nucleus that is part of an oocyte.

Genes whose perturbation gives this phenotype (52):
- sktl (skittles): sktl<2.3> (germline clone, oogenesis stage S9) PMID:18948416; sktl<2.3> (germline clone, oogenesis stage S10) PMID:18948416
- noi (noisette): noi<22> PMID:9528755; noi<2> PMID:9528755; noi<1> PMID:9528755
- ct (cut): ct<hs.PB> PMID:9342058
- abz (abruzzi): abz<7C3-10> (germline clone) PMID:12874138
- rngo (rings lost): rngo<GE3956> (germline clone) PMID:21444692
- kibra (kibra): kibra<del> (somatic clone) PMID:20159598
- vas (vasa): vas<PH165> PMID:9521895
- LanA (Laminin A): LanA<9-32> (cell non-autonomous, somatic clone) PMID:10837250
- N (Notch): N<l1N-ts1> PMID:9655806
- spn-F (spn-F): spn-F<unspecified> PMID:16540510
- gus (gustavus): gus<Z409> PMID:12479811
- asun (asunder): asun<d93> PMID:24333177
- Delta (delta): Delta<M1> (germline clone) PMID:11390359
- asp (abnormal spindle): asp<DD4> PMID:15242765; asp<1> PMID:15242765
- l(2)61E5 (lethal (2) 61E5): l(2)61E5<61E5> PMID:10101121
- Mer (Merlin): Mer<3> PMID:11171392; Mer<3> (cell non-autonomous, rescuable maternal effect, somatic clone) PMID:11171392; Mer<ts1> (heat sensitive) PMID:11171392
- trbl (tribbles): trbl<EP1119> PMID:31484673
- Khc (Kinesin heavy chain): Khc<pgs1> PMID:17507684; Khc<27> (germline clone, oogenesis stage S9) PMID:12477386
- mtrm (matrimony): mtrm<126> (oogenesis stage S11) PMID:18052611; mtrm<126> (oogenesis stage S12) PMID:18052611; mtrm<exc13> (oogenesis stage S12) PMID:18052611
- cpa (capping protein alpha): cpa<69E> (germline clone) PMID:19576200
- hh (hedgehog): hh<αTub84B.PB> PMID:9927465
- BicD (Bicaudal D): BicD<H2> PMID:11254350; BicD<H1> PMID:11254350; BicD<H3> PMID:11254350
- cni (cornichon): cni<1> PMID:10648242
- enc (encore): enc<BB129> PMID:8565840; enc<UU3> PMID:8565840; enc<OO6> PMID:8565840; 2 more
- mago (mago nashi): mago<3> (germline clone) PMID:9272960; mago<1> (germline clone) PMID:9272960; mago<3> PMID:9210377; 3 more
- nansen (nansen): nansen<unspecified> (germline clone) PMID:12874138
- Top1 (Topoisomerase 1): Top1<77> PMID:10885744
- ens (ensconsin): ens<ΔC> (germline clone) PMID:19081075
- Pi4KIIIalpha (Phosphatidylinositol 4-kinase III alpha): Pi4KIIIα<GS27> (somatic clone) PMID:21429988
- gammaTub37C (gamma-Tubulin at 37C): γTub37C<P162L> PMID:21852952
- plu (plutonium): plu<1> PMID:1913810
- vag (vagabond): vag<7A1-3> (germline clone) PMID:12874138
- capu (cappuccino): capu<1> PMID:9431807
- beta-Spec (beta Spectrin): β-Spec<FY18> (cell non-autonomous, somatic clone) PMID:25589787
- spir (spire): spir<1> PMID:9431807
- baz (bazooka): baz<X-82> PMID:20152826; baz<358-12> (germline clone) PMID:20430751
- twe (twine): twe<1> PMID:18052611
- spn-B (spindle B): spn-B<BU> PMID:10855494; spn-B<BU> PMID:12361566
- alpha-Spec (alpha Spectrin): α-Spec<rg41> (somatic clone) PMID:9053311
- abs (abstrakt): abs<14B> (heat sensitive) PMID:10607561
- era (errance): era<unspecified> (germline clone) PMID:12874138
- Sec5 (Secretory 5): Sec5<E13> (germline clone) PMID:14681190
- l(2)gl (lethal (2) giant larvae): l(2)gl<4> (germline clone) PMID:18094021
- cnc (cap-n-collar): cnc<05561> (germline clone) PMID:11518508; cnc<03921> (germline clone) PMID:11518508
- Fs(2)Ket (Female sterile (2) Ketel): Fs(2)Ket<1> PMID:2503422; Fs(2)Ket<4> PMID:2503422; Fs(2)Ket<3> PMID:2503422
- DCTN2-p50 (Dynactin 2, p50 subunit): DCTN2-p50<hs.PD> (oogenesis stage S9) PMID:12477386
- Su(var)3-9 (Suppressor of variegation 3-9): Su(var)3-9<ptn> PMID:11238407
- tsu (tsunagi): tsu<7> PMID:11691839
- grk (gurken): grk<ΔFRT> PMID:21103393
- tau (tau): tau<MR22> (germline clone) PMID:19166830
- Lis-1 (Lissencephaly-1): Lis-1<E415> PMID:10559989
- ptc (patched): ptc<S2> (somatic clone) PMID:10769240

Further genes annotated to more specific terms (37):
- aub (aubergine)
- ball (ballchen)
- bob
- Btk (Bruton tyrosine kinase)
- chic (chickadee)
- cup (cup)
- CycG (Cyclin G)
- dap (dacapo)
- del (deadlock)
- Dnaaf5 (Dynein axonemal assembly factor 5)
- Doa (Darkener of apricot)
- GatA (Glutamyl-tRNA amidotransferase, subunit A)
- hfp (half pint)
- kel (kelch)
- mael (maelstrom)
- mei-38 (meiotic 38)
- mei-P22 (meiotic P22)
- mus301 (mutagen-sensitive 301)
- Nup62 (Nucleoporin 62kD)
- okr (okra)
- par-1 (par-1)
- pds5 (precocious dissociation of sisters 5)
- ranshi (ranshi)
- SMC5 (Structural maintenance of chromosomes 5)
- SMC6 (Structural maintenance of chromosomes 6)
- spn-A (spindle A)
- spn-D (spindle D)
- spn-E (spindle E)
- squ (squash)
- Src64B (Src oncogene at 64B)
- SRPK (SR Protein Kinase)
- sub (subito)
- Sxl (Sex lethal)
- Syx13 (Syntaxin 13)
- tefu (telomere fusion)
- vls (valois)
- zuc (zucchini)

Identifier: FBbt:00004888
Parent terms: is a cell component; part of oocyte
Child terms with annotated genes: karyosome (42)
